# Mmb_324, allen brain

Organism: Homo sapiens
Source: Human Reference Atlas ASCT+B tables
Organ: allen brain
References: Siletti, Kimberly et al. 2022. "Transcriptomic diversity of cell types across the adult human brain." bioRxiv. https://doi.org/10.1101/2022.10.12.511898; https://doi.org/10.1101/2022.10.12.511898

Gene markers (3):
- LINC00410 (long independently transcribed non-coding RNA 410)
- RBMS3-AS2 (RBMS3 antisense RNA 2)
- TAC1 (tachykinin precursor 1)

Located in: hypothalamus
